Organism: Sus scrofa
Source: Gene Ontology annotations
Aspect: biological process
Evidence codes: IBA biological aspect of ancestor; IEA electronic annotation; ISS sequence or structural similarity

Genes annotated directly (4):
- ADCYAP1 (adenylate cyclase activating polypeptide 1): involved in, ISS
- FAM3B (FAM3 metabolism regulating signaling molecule B): involved in, IBA; IEA
- MAFA (MAF bZIP transcription factor A): involved in, IBA
- SLC30A8 (solute carrier family 30 member 8): involved in, IBA; IEA

Genes annotated directly: involved in, IEA (8):
- CPLX1 (complexin 1)
- RAB3A (RAB3A, member RAS oncogene family)
- HNF1A (HNF1 homeobox A)
- CPLX3 (complexin 3)
- SNX19 (sorting nexin 19)
- HNF1B (HNF1 homeobox B)
- PTPRN (protein tyrosine phosphatase receptor type N)
- SNAPIN (SNAP associated protein)

Further genes annotated to more specific terms (4):
- RAB11FIP2 (RAB11 family interacting protein 2)
- FSHR (follicle stimulating hormone receptor)
- PTPRN2 (protein tyrosine phosphatase receptor type N2)
- FSHB (follicle stimulating hormone subunit beta)

GO term: insulin secretion
The regulated release of proinsulin from secretory granules accompanied by cleavage of proinsulin to form mature insulin. In vertebrates, insulin is secreted from B granules in the B cells of the vertebrate pancreas and from insulin-producing cells in insects.
Identifier: GO:0030073
Parent terms: is a protein secretion; is a peptide hormone secretion
Child terms with annotated genes: insulin secretion involved in cellular response to glucose stimulus (5)
